# TYE7 (Tye7p)

Organism: Saccharomyces cerevisiae
Source: TFLink, small-scale evidence

Targets (3):
- CIT2 (citrate (Si)-synthase CIT2): tag visualisation by enzyme assay [Yeastract]; PMID 20162531, 24170807
- ENO1 (phosphopyruvate hydratase ENO1): array technology/partial DNA sequence identification by hybridization,chromatin immunoprecipitation assay,footprinting,northern blot [Yeastract]; PMID 7739544, 20385592, 22379133, 24170807, 10606743
- PHO5 (acid phosphatase PHO5): array technology/partial DNA sequence identification by hybridization,tag visualisation by enzyme assay [Yeastract]; PMID 24170807, 20385592, 22182244
